# GO0019985 translesion synthesis

Organism: Homo sapiens
Source: miEAA, miRWalk GO mature

microRNAs (22):
hsa-let-7e-5p hsa-miR-1-3p hsa-miR-124-3p hsa-miR-125a-5p hsa-miR-125b-5p hsa-miR-183-5p hsa-miR-186-5p hsa-miR-18a-5p hsa-miR-192-5p hsa-miR-193b-3p hsa-miR-21-5p hsa-miR-215-5p hsa-miR-24-3p hsa-miR-26b-5p hsa-miR-30a-5p hsa-miR-324-5p hsa-miR-340-5p hsa-miR-34a-5p hsa-miR-548b-3p hsa-miR-615-3p hsa-miR-92a-3p hsa-miR-93-5p
